Organism: Homo sapiens
Source: miEAA, NPInter precursor

microRNAs (1):
hsa-mir-30c-1

microRNA set: RP11-73M18.8
